# PMC2832691__F3

Organism: Homo sapiens
Source: Harmonizome dataset PFOCR Pathway Figure Associations 2023
Set type: pathway

Binding of Herpes Simplex Virus Type-1 Virions Leads to the Induction of Intracellular Signalling in the Absence of Virus Entry (Pathway Figure Optical Character Recognition, )

Genes (10):
- BIRC3 (baculoviral IAP repeat containing 3)
- IRF3 (interferon regulatory factor 3)
- MYC (MYC proto-oncogene, bHLH transcription factor)
- MMP7 (matrix metallopeptidase 7)
- NFKB1 (nuclear factor kappa B subunit 1)
- MMP10 (matrix metallopeptidase 10)
- RELA (RELA proto-oncogene, NF-kB subunit)
- IRF7 (interferon regulatory factor 7)
- REL (REL proto-oncogene, NF-kB subunit)
- SRC (SRC proto-oncogene, non-receptor tyrosine kinase)

Study: PMC2832691
Link: https://pfocr.wikipathways.org/figures/PMC2832691__F3.html
